UNC5D (Homo sapiens): relations recorded in curated interaction databases

UNC5D interacts with CUL7 (BioGRID) [PMID 31343991]; FLRT2 (BioGRID) [PMID 21673655]; PRKN (BioGRID) [PMID 35256949]; TAF1 (BioGRID) [PMID 31753913].
UNC5D is in a complex with ADGRL3 (CORUM) [PMID 26235030]; FLRT3 (CORUM) [PMID 26235030].